Disease: Fleck corneal dystrophy
Species: Homo sapiens
Database: Rat Genome Database disease ontology annotations
Description: A stromal dystrophy that is characterized by numerous tiny, dot-like white flecks scattered in all layers of the corneal stroma and that has material basis in heterozygous mutation in the PIKFYVE gene on chromosome 2q34.
Identifier: DOID:0060448
Synonyms: CFD; FCD; Francois-Neetens corneal dystrophy, speckled or flecked; Francois-Neetens speckled corneal dystrophy; PIKFYVE-RELATED CONDITION
Parent terms: is a stromal dystrophy
Evidence codes: EXP inferred from experiment; IAGP association of genotype and phenotype

Genes annotated directly (1):
- PIKFYVE (phosphoinositide kinase, FYVE-type zinc finger containing): EXP from CTD; IAGP from ClinVar; IAGP from OMIM; 3 more
